Set: Contractures of the joints of the lower limbs
Species: Homo sapiens
Database: Enrichr library DisGeNET
Set type: genes associated with a disease
Resource: https://www.disgenet.org

Genes (11):
ABCC8 CAPN3 GCK HYMAI INS KCNJ11 PDX1 PLAGL1 SLC25A19 STAT3 ZFP57
